Organism: Homo sapiens
Source: Gene Ontology annotations
Aspect: molecular function
Evidence codes: IBA biological aspect of ancestor; IEA electronic annotation; ISS sequence or structural similarity

Genes annotated directly (2):
- PCBD1: enables, IEA; ISS; IBA
- PCBD2: enables, IEA

GO term: 4-alpha-hydroxytetrahydrobiopterin dehydratase activity
Catalysis of the reaction: (6R)-6-(L-erythro-1,2-dihydroxypropyl)-5,6,7,8-tetrahydro-4a-hydroxypterin = (6R)-6-(L-erythro-1,2-dihydroxypropyl)-7,8-dihydro-6H-pterin + H2O.
Identifier: GO:0008124
Synonyms: 4a-hydroxytetrahydrobiopterin dehydratase activity; pterin-4-alpha-carbinolamine dehydratase activity; pterin-4a-carbinolamine dehydratase activity
Parent terms: is a hydro-lyase activity
